Organism: Homo sapiens
Source: miEAA, NPInter mature

microRNAs (8):
- hsa-miR-106a-3p
- hsa-miR-130a-3p
- hsa-miR-130b-3p
- hsa-miR-301a-3p
- hsa-miR-301b-3p
- hsa-miR-3666
- hsa-miR-4295
- hsa-miR-454-3p

microRNA set: LINC00473
